SUV39H1
Homo sapiens, Enrichr library BioPlex 2017

Set type: proteins that physically interact with the named protein or belong to its complex
Resource: http://bioplex.hms.harvard.edu/

Genes (15):
- DDI2 (DDI proteasomal shuttling factor 2)
- MCMBP (minichromosome maintenance complex binding protein)
- SETDB1 (SET domain bifurcated histone lysine methyltransferase 1)
- EHMT2 (euchromatic histone lysine methyltransferase 2)
- ZNF644 (zinc finger protein 644)
- ABRAXAS2 (abraxas 2, BRISC complex subunit)
- CBX5 (chromobox 5)
- MID1IP1 (MID1 interacting protein 1)
- ATF7IP (activating transcription factor 7 interacting protein)
- USP9X (ubiquitin specific peptidase 9 X-linked)
- ENKD1 (enkurin domain containing 1)
- PDCL (phosducin like)
- USP24 (ubiquitin specific peptidase 24)
- MAGEC1 (MAGE family member C1)
- USP34 (ubiquitin specific peptidase 34)
